microRNA set: OR2W1
Species: Homo sapiens
Database: miEAA, miRTarBase mature

microRNAs (2):
hsa-miR-335-5p, hsa-miR-26b-5p
